Organism: Homo sapiens
Source: Harmonizome dataset NURSA Protein-Protein Interactions
Set type: interacting protein
Association: protein-protein associations by co-occurrence of proteins in complexes recovered using IP-MS
Measurement: protein complex by immuno-precipitation followed by mass spectrometry

Genes (2):
PPFIA1, PPP2R1A

Set: PPFIA2
protein tyrosine phosphatase, receptor type, f polypeptide (PTPRF), interacting protein (liprin), alpha 2. The protein encoded by this gene is a member of the LAR protein-tyrosine phosphatase-interacting protein (liprin) family. Liprins interact with members of LAR family of transmembrane protein tyrosine phosphatases, which are known to be important for axon guidance and mammary gland development. It has been proposed that liprins are multivalent proteins that form complex structures and act as scaffolds for the recruitment and anchoring of LAR family of tyrosine phosphatases. This protein has been shown to bind the calcium/calmodulin-dependent serine protein kinase (MAGUK family) protein (also known as CASK) and proposed to regulate higher-order brain functions in mammals. Alternative splicing results in multiple transcript variants. [provided by RefSeq, Sep 2013] (NCBI Entrez Gene Database, 8499)
Link: http://www.ncbi.nlm.nih.gov/gene/8499
